Disease: FG syndrome
Species: Mus musculus
Database: Alliance of Genome Resources disease annotations
Description: A syndrome characterized by retardation, hyperactivity, hypotonia, broad thumbs, big first toes and a characteristic facial appearance including macrocephaly and has an X-linked recessive inheritance pattern.
Identifier: DOID:14711
Synonyms: FGS; Keller syndrome; OKS; Opitz-Kaveggia syndrome
Parent terms: is a X-linked recessive disease; is a imperforate anus; is a syndrome; is a Constipation; is a Agenesis of Corpus Callosum; is a Muscle Hypotonia; is a X-Linked Intellectual Developmental Disorders
Evidence codes: IEA electronic annotation

Associated genes (2):
- Med12 (mediator complex subunit 12): implicated via orthology, IEA based on MED12 (Hsa)
- Cask (calcium/calmodulin dependent serine protein kinase): implicated via orthology, IEA based on CASK (Hsa)
